# ubiquitin conjugating enzyme binding

Organism: Schizosaccharomyces pombe
Source: Gene Ontology annotations
Aspect: molecular function
Evidence codes: IBA biological aspect of ancestor

Binding to a ubiquitin conjugating enzyme, any of the E2 proteins.

Genes annotated directly (3):
- itt1 (ubiquitin-protein ligase E3): enables, IBA
- ipa1 (mRNA processing protein): enables, IBA
- dbl4 (ubiquitin-protein ligase): enables, IBA

Identifier: GO:0031624
Parent terms: is a ubiquitin-like protein conjugating enzyme binding
